Short lower third of face
Homo sapiens, DisGeNET, all sources

UMLS: C3697248
Class: Finding

Score 0.1 to 0.3 (33):
- ABL1 (ABL proto-oncogene 1, non-receptor tyrosine kinase)
- BMPR1A (bone morphogenetic protein receptor type 1A)
- COX7B (cytochrome c oxidase subunit 7B)
- EDA (ectodysplasin A)
- FLNA (filamin A)
- MTOR (mechanistic target of rapamycin kinase)
- MEF2C (myocyte enhancer factor 2C)
- NFIA (nuclear factor I A)
- PLOD1 (procollagen-lysine,2-oxoglutarate 5-dioxygenase 1)
- PTEN (phosphatase and tensin homolog)
- SOX11 (SRY-box transcription factor 11)
- TCF4 (transcription factor 4)
- XRCC4 (X-ray repair cross complementing 4)
- CDK10 (cyclin dependent kinase 10)
- AP1S2 (adaptor related protein complex 1 subunit sigma 2)
- RECQL4 (RecQ like helicase 4)
- ZBTB24 (zinc finger and BTB domain containing 24)
- FIG4 (FIG4 phosphoinositide 5-phosphatase)
- MED12 (mediator complex subunit 12)
- MAN1B1 (mannosidase alpha class 1B member 1)
- RNF13 (ring finger protein 13)
- PARS2 (prolyl-tRNA synthetase 2, mitochondrial)
- NSUN2 (NOP2/Sun RNA methyltransferase 2)
- VAC14 (VAC14 component of PIKFYVE complex)
- MBD5 (methyl-CpG binding domain protein 5)
- ARID1B (AT-rich interaction domain 1B)
- ALG13 (ALG13 UDP-N-acetylglucosaminyltransferase subunit)
- ITCH (itchy E3 ubiquitin protein ligase)
- SHANK3 (SH3 and multiple ankyrin repeat domains 3)
- EBF3 (EBF transcription factor 3)
- PTF1A (pancreas associated transcription factor 1a)
- CYP26C1 (cytochrome P450 family 26 subfamily C member 1)
- COA6 (cytochrome c oxidase assembly factor 6)
